# Astrocyte, Central nervous system

Organism: Mus musculus
Source: CellMarker 2.0
Tissue: Central nervous system
Condition: normal

Marker genes (1):
- Aldoc (aldolase C, fructose-bisphosphate): experiment (PMID 35051311)

Cell Ontology: CL:0000127
Papers: A spatial and cellular distribution of rabies virus infection in the mouse brain revealed by fMOST and single-cell RNA sequencing. Clinical and translational medicine 2022 (PMID 35051311)
